RAP1GAP2
Homo sapiens, miEAA, NPInter precursor

microRNAs (2):
- hsa-mir-196a-2
- hsa-mir-222
